GPi Core, allen brain
Homo sapiens, Human Reference Atlas ASCT+B tables

Located in: globus pallidus internal
Organ: allen brain
References: https://doi.org/10.64898/2025.12.15.694514

Gene markers (2):
- ONECUT1 (one cut homeobox 1)
- TAFA4 (TAFA chemokine like family member 4)
